# small vacuoles during sporulation

Organism: Schizosaccharomyces pombe
Source: PomBase single-locus phenotype annotations

A cell phenotype in which vacuoles are smaller than normal during sporulation.

Genes whose perturbation gives this phenotype (1):
- ypt7 (GTPase Ypt7): ypt7delta (deletion, microscopy) PMID:16357443

Identifier: FYPO:0003590
Synonyms: vacuoles present in increased numbers, with decreased vacuole size, during sporulation
Parent terms: is a small vacuoles
